Organism: Mus musculus
Source: Mouse Genome Informatics, Mammalian Phenotype annotations of single-gene genotypes

Genes whose perturbation gives this phenotype (311):
- 4933402J07Rik: 4933402J07Rik<em1(IMPC)J>/4933402J07Rik<em1(IMPC)J>
- Aasdhppt: Aasdhppt<tm1.1(KOMP)Vlcg>/Aasdhppt<+>
- Abcc9: Abcc9<tm1Cfb>/Abcc9<tm1Cfb> PMID:11562480
- Abcd3 (ATP-binding cassette, sub-family D member 3): Abcd3<em1(IMPC)J>/Abcd3<em1(IMPC)J>
- Abhd11: Abhd11<tm1Esco>/Abhd11<tm1Esco> PMID:32579589
- Abhd14a: Abhd14a<tm2a(EUCOMM)Wtsi>/Abhd14a<tm2a(EUCOMM)Wtsi>
- Abhd17a: Abhd17a<tm1a(KOMP)Wtsi>/Abhd17a<tm1a(KOMP)Wtsi>
- Abhd6: Abhd6<tm1a(EUCOMM)Hmgu>/Abhd6<tm1a(EUCOMM)Hmgu> PMID:26997277
- Acbd5: Acbd5<tm1b(EUCOMM)Wtsi>/Acbd5<tm1b(EUCOMM)Wtsi>
- Acot11 (acyl-CoA thioesterase 11): Acot11<tm1Deco>/Acot11<tm1Deco> PMID:22427358
- Acot13: Acot13<tm1Deco>/Acot13<tm1Deco> PMID:22345407
- Acoxl: Acoxl<em1(IMPC)Mbp>/Acoxl<em1(IMPC)Mbp>
- Actb: Actb<tm3.1(Sirt1)Npa>/Actb<+> PMID:17877786
- Adcy1 (adenylate cyclase 1): Adcy1<tm1b(EUCOMM)Wtsi>/Adcy1<tm1b(EUCOMM)Wtsi>
- Adgra1: Adgra1<tm1b(EUCOMM)Hmgu>/Adgra1<tm1b(EUCOMM)Hmgu>
- Adig: Adig<tm1.1(KOMP)Vlcg>/Adig<tm1.1(KOMP)Vlcg> PMID:33691105
- Adipor2: Adipor2<tm1Dgen>/Adipor2<tm1Dgen> PMID:17327425
- Adra2a: Adra2a<tm1.1(KOMP)Vlcg>/Adra2a<tm1.1(KOMP)Vlcg>
- Afap1l2 (actin filament associated protein 1-like 2): Afap1l2<tm1b(KOMP)Wtsi>/Afap1l2<tm1b(KOMP)Wtsi>
- Agpat2: Agpat2<tm1Garg>/Agpat2<tm1Garg> PMID:26880786
- Ahnak: Ahnak<tm1b(KOMP)Mbp>/Ahnak<+>
- Ahsg: Ahsg<tm1Mbl>/Ahsg<tm1Mbl> PMID:12145157
- Akap13: Akap13<em1(IMPC)Mbp>/Akap13<em1(IMPC)Mbp>
- Akap5: Akap5<tm1Mdaq>/Akap5<tm1Mdaq> PMID:22940692; Akap5<tm1.1Jsco>/Akap5<tm1.1Jsco> PMID:22940692
- Akt1: Akt1<tm2.1Mbb>/Akt1<tm2.1Mbb> PMID:22037765
- Alkal2: Alkal2<tm1Schl>/Alkal2<tm1Schl> PMID:35412887; Alkal2<tm1a(EUCOMM)Hmgu>/Alkal2<tm1a(EUCOMM)Hmgu> PMID:35412887
- Angptl2: Angptl2<tm1Yo>/Angptl2<tm1Yo> PMID:19723494
- Ap2a1: Ap2a1<em1(IMPC)J>/Ap2a1<em1(IMPC)J>
- Apmap: Apmap<tm1.2Jgbs>/Apmap<tm1.2Jgbs> PMID:28559441
- Apol6: Apol6<em1Hsul>/Apol6<em1Hsul> PMID:38167864
- Arhgap17: Arhgap17<tm1b(EUCOMM)Wtsi>/Arhgap17<tm1b(EUCOMM)Wtsi>
- Arv1: Arv1<tm1.2Radr>/Arv1<tm1.2Radr> PMID:26479315; Arv1<tm1.2Geno>/Arv1<tm1.2Geno> PMID:29491146
- Atf4: Atf4<tm1Tow>/Atf4<tm1Tow> PMID:19726872
- Atp13a3: Atp13a3<em1(IMPC)J>/Atp13a3<em1(IMPC)J>
- Atp1a3: Atp1a3<tm1b(EUCOMM)Hmgu>/Atp1a3<+>
- Atp5if1: Atp5if1<em1Jpy>/Atp5if1<em1Jpy> PMID:34221868
- Atp5po: Atp5po<tm1.1(KOMP)Vlcg>/Atp5po<+>
- Atp8b1: Atp8b1<em1(IMPC)Tcp>/Atp8b1<em1(IMPC)Tcp>
- Baat: Baat<em1(IMPC)Mbp>/Baat<em1(IMPC)Mbp>
- Bcat2: Bcat2<tm1.2Clyn>/Bcat2<tm1.2Clyn> PMID:17767905
- Bloc1s6 (biogenesis of lysosomal organelles complex-1, subunit 6, pallidin): Bloc1s6<em1(IMPC)Mbp>/Bloc1s6<em1(IMPC)Mbp>
- Bmp10 (bone morphogenetic protein 10): Bmp10<tm3b(EUCOMM)Hmgu>/Bmp10<+>
- Bola2 (bolA family member 2): Bola2<tm1(KOMP)Wtsi>/Bola2<tm1(KOMP)Wtsi>
- Brd2: Brd2<Gt(RRT234)Byg>/Brd2<+> PMID:19883376
- Bscl2: Bscl2<tm1b(EUCOMM)Hmgu>/Bscl2<tm1b(EUCOMM)Hmgu>
- Bub1b (BUB1B, mitotic checkpoint serine/threonine kinase): Bub1b<tm1Jvd>/Bub1b<tm1Jvd> PMID:27374329
- C1qtnf5: C1qtnf5<tm1(KOMP)Vlcg>/C1qtnf5<tm1(KOMP)Vlcg> PMID:27143553
- C1qtnf7: C1qtnf7<tm1(KOMP)Vlcg>/C1qtnf7<tm1(KOMP)Vlcg> PMID:28223291
- Cacna1b: Cacna1b<tm1Ksw>/Cacna1b<tm1Ksw> PMID:15870896
- Camk2b: Camk2b<tm1b(EUCOMM)Hmgu>/Camk2b<+>
- Camkk2 (calcium/calmodulin-dependent protein kinase kinase 2, beta): Camkk2<tm1.1Arm>/Camkk2<tm1.1Arm> PMID:18460329
- Cbl: Cbl<tm1Ddlb>/Cbl<tm1Ddlb> PMID:15520865; Cbl<tm1Ddlb>/Cbl<+> PMID:17130487; Cbl<tm1Ddlb>/Cbl<tm2Wlan> PMID:17130487
- Ccdc92: Ccdc92<tm1a(KOMP)Mbp>/Ccdc92<tm1a(KOMP)Mbp> PMID:36594018
- Ccl2: Ccl2<tm1Rol>/Ccl2<tm1Rol> PMID:16691291
- Ccl26: Ccl26<tm1.1(KOMP)Vlcg>/Ccl26<tm1.1(KOMP)Vlcg>
- Cdc20 (cell division cycle 20): Cdc20<tm1.1(KOMP)Vlcg>/Cdc20<+>
- Cep128: Cep128<em1(IMPC)Kmpc>/Cep128<em1(IMPC)Kmpc>
- Cers6: Cers6<tm1.1Arte>/Cers6<tm1.1Arte> PMID:25295788
- Ces1d: Ces1d<tm1Reli>/Ces1d<tm1Reli> PMID:20197051
- Chrm3: Chrm3<tm1Jwe>/Chrm3<tm1Jwe> PMID:15220195
- Cibar1: Cibar1<tm1b(KOMP)Wtsi>/Cibar1<tm1b(KOMP)Wtsi>
- Cidec (cell death-inducing DFFA-like effector c): Cidec<tm1Pli>/Cidec<tm1Pli> PMID:18682832; Cidec<tm1Maka>/Cidec<tm1Maka> PMID:18654663
- Clcnkb: Clcnkb<em1(IMPC)Mbp>/Clcnkb<em1(IMPC)Mbp>
- Cnot3: Cnot3<tm1.1Tya>/Cnot3<+> PMID:21897366; Cnot3<em1(IMPC)Rbrc>/Cnot3<+>
- Col1a1: Col1a1<tm1(tetO-Lin28a)Gqda>/Col1a1<+> PMID:20512147
- Cops7a: Cops7a<tm1b(KOMP)Mbp>/Cops7a<tm1b(KOMP)Mbp>
- Cox4i2: Cox4i2<tm1Hutt>/Cox4i2<tm1Hutt> PMID:22730437
- Crbn: Crbn<tm1Csp>/Crbn<tm1Csp> PMID:23349485
- Creb3: Creb3<Gt1Mbac>/Creb3<+> PMID:35637262
- Crebbp: Crebbp<Gt(U-San)112Imeg>/Crebbp<+> PMID:11818964
- Crispld2: Crispld2<tm1Lex>/Crispld2<tm1Lex>
- Csmd1: Csmd1<tm1Lex>/Csmd1<tm1Lex> PMID:24244513
- Ctif: Ctif<em1(IMPC)J>/Ctif<em1(IMPC)J>
- Cxcl14: Cxcl14<tm1Tha>/Cxcl14<tm1Tha> PMID:17724031
- Cxcr2: Cxcr2<tm1a(EUCOMM)Wtsi>/Cxcr2<tm1a(EUCOMM)Wtsi>
- Cyp17a1: Cyp17a1<tm1b(EUCOMM)Wtsi>/Cyp17a1<tm1b(EUCOMM)Wtsi>
- Cyp27a1: Cyp27a1<tm1.1(KOMP)Vlcg>/Cyp27a1<tm1.1(KOMP)Vlcg>
- D630045J12Rik: D630045J12Rik<tm1b(KOMP)Wtsi>/D630045J12Rik<tm1b(KOMP)Wtsi>
- Dact3: Dact3<tm1b(KOMP)Wtsi>/Dact3<tm1b(KOMP)Wtsi>
- Dcun1d3: Dcun1d3<em1(IMPC)Wtsi>/Dcun1d3<em1(IMPC)Wtsi>
- Dennd5b: Dennd5b<em1(IMPC)Tcp>/Dennd5b<em1(IMPC)Tcp>
- Dgat1 (diacylglycerol O-acyltransferase 1): Dgat1<tm1Far>/Dgat1<tm1Far> PMID:16595853
- Dhtkd1: Dhtkd1<tm1Zgwg>/Dhtkd1<tm1Zgwg> PMID:29661920
- Dnajc30: Dnajc30<tm1.1(KOMP)Vlcg>/Dnajc30<tm1.1(KOMP)Vlcg>
- Dok1: Dok1<tm1Yyam>/Dok1<tm1Yyam> PMID:18204460
- Dpp4 (dipeptidylpeptidase 4): Dpp4<tm1Nwa>/Dpp4<tm1Nwa> PMID:10823914; Dpp4<tm1Lex>/Dpp4<tm1Lex> PMID:23149623; Dpp4<tm1b(EUCOMM)Wtsi>/Dpp4<tm1b(EUCOMM)Wtsi>
- Dspp: Dspp<tm1.1(KOMP)Vlcg>/Dspp<tm1.1(KOMP)Vlcg>
- Duoxa2: Duoxa2<tm1b(KOMP)Wtsi>/Duoxa2<tm1b(KOMP)Wtsi>
- Elovl5: Elovl5<em1(IMPC)Tcp>/Elovl5<em1(IMPC)Tcp>
- Elovl6: Elovl6<Gt(OST222498)Lex>/Elovl6<Gt(OST222498)Lex> PMID:17906635
- Emc10: Emc10<Gt(OST181617)Lex>/Emc10<Gt(OST181617)Lex>
- Epb41l1: Epb41l1<tm1b(EUCOMM)Wtsi>/Epb41l1<tm1b(EUCOMM)Wtsi>
- Epm2a: Epm2a<tm1Kzy>/Epm2a<tm1Kzy> PMID:21493628
- Epm2aip1: Epm2aip1<Gt(BA0314)Wtsi>/Epm2aip1<Gt(BA0314)Wtsi> PMID:24142699
- F2rl1: F2rl1<tm1Cgh>/F2rl1<tm1Cgh> PMID:17992256
- Fabp5: Fabp5<tm1Hota>/Fabp5<tm1Hota> PMID:12540600
- Fads1: Fads1<tm1.1(KOMP)Vlcg>/Fads1<tm1.1(KOMP)Vlcg>
- Fam163a: Fam163a<tm2b(KOMP)Wtsi>/Fam163a<tm2b(KOMP)Wtsi>
- Fastk: Fastk<tm1.1(KOMP)Vlcg>/Fastk<tm1.1(KOMP)Vlcg>
- Fbxo30: Fbxo30<tm1b(KOMP)Wtsi>/Fbxo30<+>
- Ffar1: Ffar1<tm1Heed>/Ffar1<tm1Heed> PMID:16054069
- Fgf23: Fgf23<tm1Blan>/Fgf23<tm1Blan> PMID:17123805
- Fnip1: Fnip1<em1(IMPC)Ccpcz>/Fnip1<em1(IMPC)Ccpcz>
- Foxo6: Foxo6<tm1(KOMP)Vlcg>/Foxo6<tm1(KOMP)Vlcg> PMID:25944898
- Fstl3: Fstl3<tm1Alsc>/Fstl3<tm1Alsc> PMID:17229845
- Fto: Fto<tm1.2Rdc>/Fto<tm1.2Rdc> PMID:23300482
- G0s2: G0s2<tm1(KOMP)Vlcg>/G0s2<tm1(KOMP)Vlcg> PMID:24194501; G0s2<tm1Jgte>/G0s2<tm1Jgte> PMID:25381555
- Gal3st1: Gal3st1<em1(IMPC)Rbrc>/Gal3st1<em1(IMPC)Rbrc>
- Gast: Gast<tm1(INS)Ez>/Gast<+> PMID:15731364
- Gatm: Gatm<tm1.1Isb>/Gatm<tm1.1Isb> PMID:23026748
- Gcg: Gcg<tm1Yhys>/Gcg<tm1Yhys> PMID:19819987
- Gcgr: Gcgr<tm1Mjch>/Gcgr<tm1Mjch> PMID:12552113; Gcgr<tm1Mjch>/Gcgr<tm1Mjch> PMID:23160527; Gcgr<tm1.1(KOMP)Vlcg>/Gcgr<tm1.1(KOMP)Vlcg>; 1 more
- Gdf3: Gdf3<tm1Zuk>/Gdf3<tm1Zuk> PMID:19008465
- Ghrl: Ghrl<tm1Mko>/Ghrl<tm1Mko> PMID:17130496
- Gm16364: Gm16364<tm1Zhaoy>/Gm16364<tm1Zhaoy> PMID:34750570; Gm16364<tm2Zhaoy>/Gm16364<tm2Zhaoy> PMID:34750570
- Gnao1: Gnao1<tm3Lbi>/Gnao1<tm3Lbi> PMID:21220323
- Gnas (GNAS complex locus): Gnas<tm1Lsw>/Gnas<+> PMID:11274197
- Gpat3: Gpat3<tm1Reg>/Gpat3<tm1Reg> PMID:24714397
- Gpbp1: Gpbp1<tm1b(EUCOMM)Wtsi>/Gpbp1<+>
- Gpr21: Gpr21<tm1Dgen>/Gpr21<tm1Dgen> PMID:22155242
- Gpr82: Gpr82<tm1Shbg>/Gpr82<tm1Shbg> PMID:22216272; Gpr82<tm1Shbg>/Y PMID:22216272
- Grb14: Grb14<tm1Daly>/Grb14<tm1Daly> PMID:14749734
- Gsk3a: Gsk3a<tm1.1Jrw>/Gsk3a<tm1.1Jrw> PMID:17908561; Gsk3a<tm1b(EUCOMM)Hmgu>/Gsk3a<tm1b(EUCOMM)Hmgu>
- H1f8: H1f8<tm1b(KOMP)Wtsi>/H1f8<tm1b(KOMP)Wtsi>
- Hbs1l: Hbs1l<tm1a(KOMP)Wtsi>/Hbs1l<tm1a(KOMP)Wtsi>
- Hnrnpc: Hnrnpc<tm1b(EUCOMM)Hmgu>/Hnrnpc<+>
- Hoxa2: Hoxa2<tm1b(EUCOMM)Wtsi>/Hoxa2<+>
- Hsd11b1: Hsd11b1<tm1Yko>/Hsd11b1<tm1Yko> PMID:11546766; Hsd11b1<tm1Yko>/Hsd11b1<tm1Yko> PMID:15047607
- Iapp: Iapp<tm1Sgm>/Iapp<tm1Sgm> PMID:9753619
- Igf2bp2: Igf2bp2<tm1Mini>/Igf2bp2<tm1Mini> PMID:25863250
- Il10ra (interleukin 10 receptor, alpha): Il10ra<tm1b(KOMP)Wtsi>/Il10ra<tm1b(KOMP)Wtsi>
- Il2ra: Il2ra<tm1b(EUCOMM)Wtsi>/Il2ra<tm1b(EUCOMM)Wtsi>
- Inpp5k: Inpp5k<tm1Brd>/Inpp5k<+> PMID:18573875
- Inppl1: Phox2a/Inppl1<tm1Ssch>/Inppl1<+> PMID:11343120
- Irgm1: Irgm1<em1(IMPC)Wtsi>/Irgm1<em1(IMPC)Wtsi>
- Irx3: Irx3<tm1Hui>/Irx3<tm1Hui> PMID:24646999
- Ism1: Ism1<em1(IMPC)Ccpcz>/Ism1<em1(IMPC)Ccpcz>
- Itprid2: Itprid2<tm1Sawa>/Itprid2<tm1Sawa> PMID:19156225
- Jmjd8: Jmjd8<em1Kaso>/Jmjd8<em1Kaso> PMID:34957483
- Kcnb1: Kcnb1<tm1Dgen>/Kcnb1<tm1Dgen> PMID:17767909
- Kl: Kl<kl>/Kl<kl> PMID:11095966
- Klf15: Klf15<tm1Jain>/Klf15<tm1Jain> PMID:17403374
- Klhl32: Klhl32<em1(IMPC)J>/Klhl32<em1(IMPC)J>
- Kmt2d: Kmt2d<Gt(RRT024)Byg>/Kmt2d<+> PMID:25346535
- Krt8: Krt8<tm1b(EUCOMM)Hmgu>/Krt8<+>
- Lepr: Lepr<db>/Lepr<db> PMID:9299565
- Leprot: Leprot<tm1.2Damj>/Leprot<tm1.2Damj> PMID:38716728
- Lgals12: Lgals12<tm1Ftl>/Lgals12<tm1Ftl> PMID:21969596
- Lmna: Lmna<tm1b(EUCOMM)Wtsi>/Lmna<+>
- Lmod3: Lmod3<em1(IMPC)Mbp>/Lmod3<em1(IMPC)Mbp>
- Lncenc1: Lncenc1<em1Smoc>/Lncenc1<em1Smoc> PMID:33059001
- Lnpep: Lnpep<tm1Ske>/Lnpep<tm1Ske> PMID:25534853
- Loricrin: Loricrin<tm1.1(KOMP)Vlcg>/Loricrin<+>
- Lpar1: Lpar1<tm1b(EUCOMM)Wtsi>/Lpar1<+>
- Lrp6: Lrp6<Gt(LST067)Byg>/Lrp6<+> PMID:22232553
- Lrrc15: Lrrc15<tm1b(KOMP)Wtsi>/Lrrc15<tm1b(KOMP)Wtsi>
- Lrrn3: Lrrn3<tm1Lex>/Lrrn3<tm1Lex>
- Mapk13: Mapk13<tm2.1Lex>/Mapk13<tm2.1Lex> PMID:19135240
- Mapk8: Mapk8<tm1Wag>/Mapk8<tm1Wag> PMID:12447443; Mapk8<tm1.1Jcbr>/Mapk8<tm1.1Jcbr> PMID:23349837
- Mark2: Mark2<tm1Hpw>/Mark2<tm1Hpw> PMID:17372192
- Mark3: Mark3<tm1Hpw>/Mark3<tm1Hpw> PMID:20733003
- Mbd5: Mbd5<tm1.2Gxu>/Mbd5<tm1.2Gxu> PMID:23077600
- Mboat4 (membrane bound O-acyltransferase domain containing 4): Mboat4<tm1Vlcg>/Mboat4<tm1Vlcg> PMID:20231469
- Me1: Me1<em1(IMPC)Tcp>/Me1<em1(IMPC)Tcp>
- Mgll (monoglyceride lipase): Mgll<tm1.1Rzim>/Mgll<tm1.1Rzim> PMID:21454566
- Mgme1: Mgme1<em1(IMPC)J>/Mgme1<em1(IMPC)J>
- Mir184: Mir184<tm1Ics>/Mir184<tm1Ics> PMID:24361012
- Mir92b: Mir92b<em22Gpt>/Mir92b<em22Gpt> PMID:37985354
- Mirc32: Mirc32<tm1Thbr>/Mirc32<tm1Thbr> PMID:21441927
- Mirc54: Mirc54<tm1.1Syu>/Mirc54<tm1.1Syu> PMID:34527673
- Mogat2: Mogat2<tm1Far>/Mogat2<tm1Far> PMID:19287392
- Mpdz: Mpdz<em1(IMPC)J>/Mpdz<em1(IMPC)J>
- Mpv17l: Mpv17l<em1Riida>/Mpv17l<em1Riida> PMID:34883249
- Mpzl3: Mpzl3<tm1Tacz>/Mpzl3<tm1Tacz> PMID:23715724
- Mstn: Mstn<lean>/Mstn<lean> PMID:19208906
- Mtfmt: Mtfmt<em1Heb>/Mtfmt<+> PMID:36983072
- Mtnr1b: Mtnr1b<tm1.1(KOMP)Vlcg>/Mtnr1b<tm1.1(KOMP)Vlcg>
- Naa10: Naa10<em1(IMPC)Mbp>/Naa10<em1(IMPC)Mbp>
- Ncoa3: Ncoa3<tm1Jxu>/Ncoa3<tm1Jxu> PMID:18957541
- Nfat5: Nfat5<tm1b(KOMP)Wtsi>/Nfat5<+>
- Nln: Nln<Gt(NPX481)Byg>/Nln<Gt(NPX481)Byg> PMID:24719317
- Nos2: Nos2<tm1Lau>/Nos2<tm1Lau> PMID:11590438; Nos2<tm1Mrl>/Nos2<tm1Mrl> PMID:11590438
- Nos3: Nos3<tm3.1Plh>/Nos3<tm3.1Plh> PMID:23291238
- Notch3: Notch3<tm1.1(KOMP)Vlcg>/Notch3<tm1.1(KOMP)Vlcg>
- Npy6r: Npy6r<tm1Hhzg>/Npy6r<tm1Hhzg> PMID:24411939
- Nsun2: Nsun2<tm1a(EUCOMM)Wtsi>/Nsun2<tm1a(EUCOMM)Wtsi> PMID:24652767
- Oprm1: Oprm1<tm1Jep>/Oprm1<tm1Jep> PMID:19221053
- Or12d17: Or12d17<em1Cya>/Or12d17<em1Cya> PMID:35108512
- Or2y1g: Or2y1g<tm1.1Itl>/Or2y1g<tm1.1Itl> PMID:27739476
- Or4m1: Or4m1<em1Tshu>/Or4m1<em1Tshu> PMID:31230984
- Osbpl11: Osbpl11<tm1b(EUCOMM)Hmgu>/Osbpl11<+>
- Pask: Pask<tm1Weng>/Pask<tm1Weng> PMID:17878307
- Pcsk2: Pcsk2<tm1Dfs>/Pcsk2<tm1Dfs> PMID:24456331
- Pdk4 (pyruvate dehydrogenase kinase, isoenzyme 4): Pdk4<tm1Rhar>/Pdk4<tm1Rhar> PMID:16606348
- Pdlim4: Pdlim4<em1(IMPC)Ics>/Pdlim4<em1(IMPC)Ics>
- Pdp1: Pdp1<em1(IMPC)Mbp>/Pdp1<em1(IMPC)Mbp>
- Pdpr: Pdpr<tm1b(EUCOMM)Wtsi>/Pdpr<tm1b(EUCOMM)Wtsi>
- Pdzd2: Pdzd2<Gt(S3-7A1)Sor>/Pdzd2<Gt(S3-7A1)Sor> PMID:19932150; Pdzd2<Gt(S7-9G1)Sor>/Pdzd2<Gt(S7-9G1)Sor> PMID:19932150
- Peli1 (pellino 1): Peli1<tm1b(EUCOMM)Wtsi>/Peli1<tm1b(EUCOMM)Wtsi>
- Per2: Per2<tm1Drw>/Per2<tm1Drw> PMID:23193187
- Pfn1: Pfn1<tm1a(EUCOMM)Wtsi>/Pfn1<+>
- Pgr: Pgr<tm1Bwo>/Pgr<tm1Bwo> PMID:12438645
- Phf8: Phf8<tm1dIcs>/Y
- Phox2a: Phox2a/Inppl1<tm1Ssch>/Phox2a<+> PMID:11343120
- Pik3r1: Pik3r1<tm1Dfr>/Pik3r1<tm1Dfr> PMID:11062485; Pik3r1<tm2Dfr>/Pik3r1<+>
- Pitpnc1: Pitpnc1<em1(IMPC)Kmpc>/Pitpnc1<em1(IMPC)Kmpc>
- Pla2g1b: Pla2g1b<tm1Dyh>/Pla2g1b<tm1Dyh> PMID:12376327
- Plekha1: Plekha1<tm1b(EUCOMM)Hmgu>/Plekha1<tm1b(EUCOMM)Hmgu>
- Plin5: Plin5<tm1e(KOMP)Wtsi>/Plin5<tm1e(KOMP)Wtsi> PMID:25161888
- Pnmt: Pnmt<tm1.1(KOMP)Vlcg>/Pnmt<tm1.1(KOMP)Vlcg>
- Pnpla2 (patatin-like phospholipase domain containing 2): Pnpla2<tm1Rze>/Pnpla2<tm1Rze> PMID:16675698
- Ppara: Ppara<tm1Gonz>/Ppara<tm1Gonz> PMID:16054054
- Pparg: Pparg<tm1Mae>/Pparg<+> PMID:15254591; Pparg<tm1Laz>/Pparg<tm1Laz> PMID:14536066; Pparg<tm1.1Auw>/Pparg<tm1.1Auw> PMID:19117549
- Ppargc1a: Ppargc1a<tm1Brsp>/Ppargc1a<tm1Brsp> PMID:15454086; Ppargc1a<tm1Dpk>/Ppargc1a<tm1Dpk> PMID:15760270
- Ppm1l: Ppm1l<tm1Dgen>/Ppm1l<tm1Dgen> PMID:18344982
- Ppp1r3b: Ppp1r3b<tm1.1Arte>/Ppp1r3b<tm1.1Arte> PMID:19275933; Ppp1r3b<tm1.1Arte>/Ppp1r3b<+> PMID:19275933
- Prg4: Prg4<em1(IMPC)Ccpcz>/Prg4<em1(IMPC)Ccpcz>
- Prkar2b: Prkar2b<tm1Gsm>/Prkar2b<tm1Gsm> PMID:11679434; Prkar2b<tm3Gsm>/Prkar2b<tm3Gsm> PMID:23569242
- Prkcd: Prkcd<tm1Qxu>/Prkcd<tm1Qxu> PMID:21576825
- Prmt9: Prmt9<em1(IMPC)J>/Prmt9<em1(IMPC)J>
- Pskh1: Pskh1<tm1b(EUCOMM)Wtsi>/Pskh1<+>
- Pstpip2: Pstpip2<em1(IMPC)Tcp>/Pstpip2<em1(IMPC)Tcp>
- Ptpn1: Ptpn1<tm1Bpk>/Ptpn1<tm1Bpk> PMID:10066179; Ptpn1<tm1Bbk>/Ptpn1<tm1Bbk> PMID:10891488
- Ptpn11: Ptpn11<tm1.1Ics>/Ptpn11<+> PMID:25288766
- Ptprd: Ptprd<tm2a(KOMP)Wtsi>/Ptprd<tm2a(KOMP)Wtsi>
- Rab11a: Rab11a<tm1b(KOMP)Wtsi>/Rab11a<+>
- Rab11fip3: Rab11fip3<em1(IMPC)J>/Rab11fip3<em1(IMPC)J>
- Rabgap1: Rabgap1<tm1b(EUCOMM)Hmgu>/Rabgap1<tm1b(EUCOMM)Hmgu>
- Rapgef3: Rapgef3<tm1.1Chen>/Rapgef3<tm1.1Chen> PMID:23263987
- Rbl1: Rbl1<tm1b(EUCOMM)Hmgu>/Rbl1<+>
- Rbpj: Rbpj<tm1b(EUCOMM)Hmgu>/Rbpj<+>
- Rcan2: Rcan2<tm1Ypt>/Rcan2<tm1Ypt> PMID:21298050
- Retn: Retn<tm1Laz>/Retn<tm1Laz> PMID:14976316
- Retnla: Retnla<tm1Mer>/Retnla<tm1Mer> PMID:19201890
- Rnf10: Rnf10<tm1b(KOMP)Wtsi>/Rnf10<tm1b(KOMP)Wtsi>
- Rnf123 (ring finger protein 123): Rnf123<em1(IMPC)J>/Rnf123<em1(IMPC)J>
- Robo4: Robo4<tm1Kzh>/Robo4<tm1Kzh> PMID:30825241
- Rock2 (Rho-associated coiled-coil containing protein kinase 2): Rock2<tm1Zpj>/Rock2<+> PMID:25910808
- Rpl13a: Rpl13a<tm1.1Jesc>/Rpl13a<tm1.1Jesc> PMID:27820699
- Rtbdn: Rtbdn<tm1a(EUCOMM)Wtsi>/Rtbdn<tm1a(EUCOMM)Wtsi>
- Sars1: Sars1<tm1.1(KOMP)Vlcg>/Sars1<+>
- Scd1: Scd1<tm1Ntam>/Scd1<tm1Ntam> PMID:12177411; Scd1<tm1Ntam>/Scd1<tm1Ntam> PMID:18054317
- Scn3a: Scn3a<Gt(OST52130)Lex>/Scn3a<+>
- Scn4a: Scn4a<m1Aaa>/Scn4a<+> PMID:25348630
- Scube3: Scube3<m1Mhda>/Scube3<m1Mhda> PMID:27815347
- Sdc1: Sdc1<em1(IMPC)H>/Sdc1<em1(IMPC)H>
- Sdc3: Sdc3<tm1Rau>/Sdc3<tm1Rau> PMID:15520868
- Septin5: Septin5<tm1b(EUCOMM)Hmgu>/Septin5<+>
- Sertad2: Sertad2<Gt(OST98734)Lex>/Sertad2<Gt(OST98734)Lex> PMID:23291629
- Setx: Setx<tm1b(EUCOMM)Wtsi>/Setx<tm1b(EUCOMM)Wtsi>
- Sgms2 (sphingomyelin synthase 2): Sgms2<tm1Kenw>/Sgms2<tm1Kenw> PMID:21669879
- Sik3 (SIK family kinase 3): Sik3<tm1Htake>/Sik3<tm1Htake> PMID:22662228; Sik3<tm1a(EUCOMM)Hmgu>/Sik3<tm1a(EUCOMM)Hmgu>
- Slc13a5: Slc13a5<tm1.2Helf>/Slc13a5<tm1.2Helf> PMID:21803289
- Slc16a13: Slc16a13<em1Tac>/Slc16a13<em1Tac> PMID:34211098
- Slc17a9: Slc17a9<tm1Nomu>/Slc17a9<tm1Nomu> PMID:25331291
- Slc1a4: Slc1a4<tm1e(KOMP)Wtsi>/Slc1a4<tm1e(KOMP)Wtsi>
- Slc25a4: Slc25a4<tm1a(EUCOMM)Wtsi>/Slc25a4<tm1a(EUCOMM)Wtsi>
- Slc27a5: Slc27a5<tm1Asta>/Slc27a5<tm1Asta> PMID:16618417
- Slc29a1: Slc29a1<tm2b(NCOM)Mfgc>/Slc29a1<tm2b(NCOM)Mfgc>
- Slc5a1: Slc5a1<Gt(OST315271)Lex>/Slc5a1<Gt(OST315271)Lex> PMID:23149623
- Slc5a2: Slc5a2<tm1Lex>/Slc5a2<tm1Lex> PMID:23149623
- Slc6a8: Slc6a8<tm1e(KOMP)Wtsi>/Y PMID:30013483
- Slitrk1: Slitrk1<tm1.1(KOMP)Vlcg>/Slitrk1<tm1.1(KOMP)Vlcg>
- Snap25: Snap25<tm1.1Bark>/Snap25<tm1.1Bark> PMID:26195742
- Socs3: Socs3<tm1Jni>/Socs3<+> PMID:15220914
- Socs7: Socs7<tm1Pbro>/Socs7<tm1Pbro> PMID:16127460
- Sorbs1: Sorbs1<tm1Krc>/Sorbs1<tm1Krc> PMID:17351624
- Spice1: Spice1<tm1b(EUCOMM)Hmgu>/Spice1<tm1b(EUCOMM)Hmgu>
- Spp1: Spp1<tm1Blh>/Spp1<tm1Blh> PMID:17823662
- Sra1: Sra1<tm1a(EUCOMM)Hmgu>/Sra1<tm1a(EUCOMM)Hmgu> PMID:24675075
- Sstr5: Sstr5<tm1Hawi>/Sstr5<tm1Hawi> PMID:12511609
- St3gal5: St3gal5<tm1Rlp>/St3gal5<tm1Rlp> PMID:12629211
- Stim1: Stim1<tm3Ics>/Stim1<+> PMID:30576443
- Stmn4: Stmn4<tm1b(KOMP)Wtsi>/Stmn4<tm1b(KOMP)Wtsi>
- Stra6: Stra6<tm1Nbg>/Stra6<tm1Nbg> PMID:23839944
- Stx16: Stx16<tm1b(KOMP)Wtsi>/Stx16<tm1b(KOMP)Wtsi>
- Syce1: Syce1<tm1b(KOMP)Wtsi>/Syce1<tm1b(KOMP)Wtsi>
- Sytl4: Sytl4<em1(IMPC)Hmgu>/Sytl4<em1(IMPC)Hmgu>; Sytl4<em1(IMPC)Hmgu>/Y
- Tars3: Tars3<em1Smoc>/Tars3<em1Smoc> PMID:37059185
- Tcf7l2: Tcf7l2<em1Nobr>/Tcf7l2<+> PMID:21673050; Tcf7l2<em2Nobr>/Tcf7l2<+> PMID:21673050
- Tg: Tg<em1(IMPC)J>/Tg<em1(IMPC)J>
- Tgfb1: Tgfb1<tm1(Tgfb3)Kul>/Tgfb1<tm1(Tgfb3)Kul> PMID:24056369
- Tgfb1i1: Tgfb1i1<tm1b(KOMP)Wtsi>/Tgfb1i1<tm1b(KOMP)Wtsi>
- Tgm6 (transglutaminase 6): Tgm6<tm1a(KOMP)Wtsi>/Tgm6<tm1a(KOMP)Wtsi>
- Thra: Thra<tm1b(EUCOMM)Wtsi>/Thra<+>
- Tlr2: Tlr2<tm1Kir>/Tlr2<tm1Kir> PMID:20407745
- Tlr4: Tlr4<Lps-d>/Tlr4<Lps-d> PMID:17519423
- Tmem116 (transmembrane protein 116): Tmem116<tm1b(EUCOMM)Hmgu>/Tmem116<tm1b(EUCOMM)Hmgu>
- Tmprss2: Tmprss2<tm2b(EUCOMM)Hmgu>/Tmprss2<tm2b(EUCOMM)Hmgu>
- Tpo: Tpo<em1(IMPC)H>/Tpo<+>
- Traj18: Traj18<em1Hwata>/Traj18<em1Hwata> PMID:28986544
- Trex1: Trex1<em1(IMPC)Ccpcz>/Trex1<em1(IMPC)Ccpcz>
- Tuft1: Tuft1<tm1a(KOMP)Wtsi>/Tuft1<tm1a(KOMP)Wtsi>
- Txnip: Txnip<tm1.1Road>/Txnip<tm1.1Road> PMID:18322014
- Ubr7: Ubr7<em1(IMPC)Tcp>/Ubr7<em1(IMPC)Tcp>
- Ucn3: Ucn3<tm1Pbl>/Ucn3<tm1Pbl> PMID:17360501
- Ucp3: Ucp3<tm1Rei>/Ucp3<tm1Rei> PMID:18713955
- Ush1c: Ush1c<tm1a(KOMP)Wtsi>/Ush1c<tm1a(KOMP)Wtsi>
- Usp20 (ubiquitin specific peptidase 20): Usp20<em1Cya>/Usp20<em1Cya> PMID:33177714
- Vamp4: Vamp4<em1Tax>/Vamp4<em1Tax> PMID:36053215
- Vapb: Vapb<em1(IMPC)H>/Vapb<em1(IMPC)H>
- Wdr11: Wdr11<em1(IMPC)Mbp>/Wdr11<+>
- Wdr13: Wdr13<tm1Kuma>/Y PMID:22715406
- Wdr6: Wdr6<em1(IMPC)J>/Wdr6<em1(IMPC)J>
- Xaf1: Xaf1<em1Gaod>/Xaf1<em1Gaod> PMID:37384528
- Zbtb20 (zinc finger and BTB domain containing 20): Zbtb20<tm1.1Wpjz>/Zbtb20<tm1.1Wpjz> PMID:19273596
- Zbtb22: Zbtb22<em1Yga>/Zbtb22<em1Yga> PMID:37154299
- Zer1: Zer1<em1(IMPC)J>/Zer1<em1(IMPC)J>
- Zfp217: Zfp217<em1Sjia>/Zfp217<+> PMID:34065474
- Zfp422 (zinc finger protein 422): Zfp422<em1(IMPC)J>/Zfp422<em1(IMPC)J>
- Zfp467: Zfp467<tm1.1(KOMP)Vlcg>/Zfp467<tm1.1(KOMP)Vlcg> PMID:33359894

Phenotype: improved glucose tolerance
better than the normal response to oral consumption or intravenous injection of specified amounts of glucose and indicative of insulin sensitivity; measured by determining whole blood or plasma sugar level in a fasting state before and after taking glucose at specified intervals
Identifier: MP:0005292
Synonyms: increased glucose tolerance
Parent terms: is a abnormal glucose tolerance
